# POU6F2-AS1

Organism: Homo sapiens
Source: Enrichr library lncHUB lncRNA Co-Expression
Set type: genes whose expression correlates most with the named gene across public RNA-seq samples
Resource: https://amp.pharm.mssm.edu/lnchub/

Genes (100):
- RIDA (reactive intermediate imine deaminase A)
- PON1 (paraoxonase 1)
- SAA4 (serum amyloid A4, constitutive)
- C8A (complement C8 alpha chain)
- APOH (apolipoprotein H)
- PLGLB2 (plasminogen like B2)
- SLC22A1 (solute carrier family 22 member 1)
- F11 (coagulation factor XI)
- HAO1 (hydroxyacid oxidase 1)
- THPO (thrombopoietin)
- CPB2 (carboxypeptidase B2)
- MST1 (macrophage stimulating 1)
- GCKR (glucokinase regulator)
- APOC4 (apolipoprotein C4)
- APOC2 (apolipoprotein C2)
- IL27 (interleukin 27)
- FTCD (formimidoyltransferase cyclodeaminase)
- FUOM (fucose mutarotase)
- SERPINF2 (serpin family F member 2)
- PLGLB1 (plasminogen like B1)
- CPN2 (carboxypeptidase N subunit 2)
- ITIH4 (inter-alpha-trypsin inhibitor heavy chain 4)
- GLYCTK (glycerate kinase)
- ADH1A (alcohol dehydrogenase 1A (class I), alpha polypeptide)
- HPX (hemopexin)
- LPA (lipoprotein(a))
- ITIH1 (inter-alpha-trypsin inhibitor heavy chain 1)
- APCS (amyloid P component, serum)
- SARDH (sarcosine dehydrogenase)
- SMLR1 (small leucine rich protein 1)
- PLA2G12B (phospholipase A2 group XIIB)
- HMGCL (3-hydroxy-3-methylglutaryl-CoA lyase)
- KLKB1 (kallikrein B1)
- ANG (angiogenin)
- ORM2 (orosomucoid 2)
- AGMO (alkylglycerol monooxygenase)
- APOA1 (apolipoprotein A1)
- AKR1C4 (aldo-keto reductase family 1 member C4)
- ACSM5 (acyl-CoA synthetase medium chain family member 5)
- LECT2 (leukocyte cell derived chemotaxin 2)
- IGFBP1 (insulin like growth factor binding protein 1)
- PXMP2 (peroxisomal membrane protein 2)
- C8B (complement C8 beta chain)
- MAT1A (methionine adenosyltransferase 1A)
- A1BG (alpha-1-B glycoprotein)
- HAAO (3-hydroxyanthranilate 3,4-dioxygenase)
- SERPINA4 (serpin family A member 4)
- SLC38A4 (solute carrier family 38 member 4)
- CFHR2 (complement factor H related 2)
- NR1I3 (nuclear receptor subfamily 1 group I member 3)
- SLC27A5 (solute carrier family 27 member 5)
- HP (haptoglobin)
- ANGPTL3 (angiopoietin like 3)
- F12 (coagulation factor XII)
- GBP7 (guanylate binding protein 7)
- PROZ (protein Z, vitamin K dependent plasma glycoprotein)
- GALK1 (galactokinase 1)
- FETUB (fetuin B)
- APOC3 (apolipoprotein C3)
- DCXR (dicarbonyl and L-xylulose reductase)
- CYP2D6 (cytochrome P450 family 2 subfamily D member 6 (gene/pseudogene))
- SERPINA10 (serpin family A member 10)
- HPR (haptoglobin-related protein)
- C9 (complement C9)
- F9 (coagulation factor IX)
- TF (transferrin)
- ASPDH (aspartate dehydrogenase domain containing)
- UGT2B10 (UDP glucuronosyltransferase family 2 member B10)
- F10 (coagulation factor X)
- A1CF (APOBEC1 complementation factor)
- DLEC1 (DLEC1 cilia and flagella associated protein)
- CCL16 (C-C motif chemokine ligand 16)
- SERPIND1 (serpin family D member 1)
- MASP2 (MBL associated serine protease 2)
- SULT1A2 (sulfotransferase family 1A member 2)
- TFR2 (transferrin receptor 2)
- ZNF511-PRAP1 (ZNF511-PRAP1 readthrough)
- CA5A (carbonic anhydrase 5A)
- F2 (coagulation factor II, thrombin)
- ASGR1 (asialoglycoprotein receptor 1)
- C17orf100 (chromosome 17 open reading frame 100)
- RBP4 (retinol binding protein 4)
- CIROZ (ciliated left-right organizer protein containing ZP-N domains)
- TTC36 (tetratricopeptide repeat domain 36)
- PROC (protein C, inactivator of coagulation factors Va and VIIIa)
- APOC1 (apolipoprotein C1)
- AGXT (alanine--glyoxylate aminotransferase)
- PLG (plasminogen)
- AMBP (alpha-1-microglobulin/bikunin precursor)
- RDH16 (retinol dehydrogenase 16)
- CYP8B1 (cytochrome P450 family 8 subfamily B member 1)
- ADH4 (alcohol dehydrogenase 4 (class II), pi polypeptide)
- ACOT12 (acyl-CoA thioesterase 12)
- ADH6 (alcohol dehydrogenase 6 (class V))
- ARG1 (arginase 1)
- CHST13 (carbohydrate sulfotransferase 13)
- APOC4-APOC2 (APOC4-APOC2 readthrough (NMD candidate))
- C8G (complement C8 gamma chain)
- PIPOX (pipecolic acid and sarcosine oxidase)
- PRAP1 (proline rich acidic protein 1)
